AWAR
Caenorhabditis elegans, Alliance of Genome Resources curated wild-type expression

Amphid wing cells, neurons having ciliated sheet-like sensory endings closely associated with amphid sheath

Identifier: WBbt:0003830
Parent terms: is a lateral ganglion right neuron; is a AWA; is a head neuron; part of amphid right sensillum

Genes expressed here (92):
- ceh-1 (Homeobox protein ceh-1): (L4 larva Ce, in situ reporter) PMID:32814896
- pros-1 (Homeobox protein prospero homolog 1): (L4 larva Ce, in situ reporter) PMID:32814896
- ins-1 (Insulin-like peptide INSL5): (Nematoda Life Stage, in situ reporter) PMID:35017611; (Nematoda Life Stage, in situ reporter) PMID:34165430; 1 more
- Y55D5A.1 (Mediator complex subunit 8): (Nematoda Life Stage, in situ reporter) PMID:15693946
- clh-1 (CBS domain-containing protein): (Nematoda Life Stage, in situ reporter) PMID:33492228
- ceh-88 (Homeobox domain-containing protein): (L4 larva Ce, in situ reporter) PMID:32814896
- arr-1 (Beta-arrestin arr-1): (Nematoda Life Stage, in situ reporter) PMID:15878875
- arrd-4 (Arrestin C-terminal-like domain-containing protein): (Nematoda Life Stage, in situ reporter) PMID:33378642
- sra-13 (Serpentine receptor class alpha-13): (Nematoda Life Stage, in situ reporter) PMID:12736202
- cank-26 (Cilia- and flagella-associated protein 157): (Nematoda Life Stage, in situ reporter) PMID:15693946
- gpa-3 (Guanine nucleotide-binding protein alpha-3 subunit): (Nematoda Life Stage, immunohistochemistry) PMID:15342507
- dkf-2 (Serine/threonine-protein kinase dkf-2): (Nematoda Life Stage, in situ reporter) PMID:19671928
- odr-8 (Ufm1-specific protease): (Nematoda Life Stage, in situ reporter) PMID:24603482
- str-260 (Serpentine receptor class r-10;Seven TM Receptor): (Nematoda Life Stage, in situ reporter) PMID:30792215
- ceh-38 (Homeobox protein ceh-38;One cut domain family member): (L4 larva Ce, in situ reporter) PMID:32814896
- ceh-79 (Homeobox domain-containing protein): (L4 larva Ce, in situ reporter) PMID:32814896
- ocr-1 (ANK_REP_REGION domain-containing protein;Ion transport domain-containing protein): (Nematoda Life Stage, in situ reporter) PMID:33378642; (Nematoda Life Stage, in situ reporter) PMID:12160748
- str-164 (Serpentine receptor class r-10): (Nematoda Life Stage, in situ reporter) PMID:30792215
- dsc-1 (Homeobox protein dsc-1): (Nematoda Life Stage, in situ reporter) PMID:16236771
- srab-7 (G protein-coupled receptor;Serpentine Receptor, class AB (Class A-like)): (Nematoda Life Stage, in situ reporter) PMID:29293491
- npr-5 (G-protein coupled receptors family 1 profile domain-containing protein): (Nematoda Life Stage, in situ reporter) PMID:19356718
- srab-9 (Serpentine Receptor, class AB (Class A-like)): (Nematoda Life Stage, in situ reporter) PMID:15618405; (Nematoda Life Stage, in situ reporter) PMID:29293491
- srt-7 (Serpentine Receptor, class T): (Nematoda Life Stage, in situ reporter) PMID:30792215; (Nematoda Life Stage, in situ reporter) PMID:29293491
- srj-21 (Serpentine Receptor, class J): (Nematoda Life Stage, in situ reporter) PMID:29293491
- nphp-1 (Nephrocystin-1-like protein): (Nematoda Life Stage, in situ reporter) PMID:15693946
- spin-3 (Major facilitator superfamily (MFS) profile domain-containing protein): (Nematoda Life Stage, in situ reporter) PMID:28108553
- ceh-100 (Homeobox domain-containing protein): (L4 larva Ce, expression assay) PMID:32814896
- mir-124 (ncRNA): (Nematoda Life Stage, in situ reporter) PMID:20176573
- pgp-2 (ABC-type xenobiotic transporter): (Nematoda Life Stage, in situ reporter) PMID:34165430; (Nematoda Life Stage, in situ reporter) PMID:16243293
- lin-11 (Protein lin-11): (Nematoda Life Stage, in situ reporter) PMID:11546744
- sra-17 (Serpentine receptor class alpha-17): (Nematoda Life Stage, in situ reporter) PMID:24782565
- gpa-6 (Guanine nucleotide-binding protein alpha-6 subunit): (Nematoda Life Stage, immunohistochemistry) PMID:15342507; (Nematoda Life Stage, in situ reporter) PMID:33378642; 2 more
- K07C11.10 (BBSome-interacting protein 1): (Nematoda Life Stage, in situ reporter) PMID:15693946
- ceh-48 (One cut domain family member): (L4 larva Ce, in situ reporter) PMID:32814896
- ceh-82 (Homeobox domain-containing protein): (L4 larva Ce, in situ reporter) PMID:32814896
- lgc-41 (Ligand-Gated ion Channel): (Nematoda Life Stage, in situ reporter) PMID:36413500
- odr-7 (Nuclear hormone receptor family member odr-7): (Nematoda Life Stage, in situ reporter) PMID:8001144
- ceh-74 (Homeobox domain-containing protein): (L4 larva Ce, in situ reporter) PMID:32814896
- srd-1 (Serpentine receptor class delta-1): (Nematoda Life Stage, in situ reporter) PMID:30792215
- ncs-1 (Neuronal calcium sensor 1): (Nematoda Life Stage, in situ reporter) PMID:11343658
- ceh-36 (Homeobox protein ceh-36): (L4 larva Ce, in situ reporter) PMID:32814896
- nsy-7 (Transcription factor nsy-7): (L4 larva Ce, in situ reporter) PMID:32814896
- ceh-89 (Homeodomain-only protein): (L4 larva Ce, expression assay) PMID:32814896
- odr-3 (Guanine nucleotide-binding protein alpha-17 subunit): (Nematoda Life Stage, in situ reporter) PMID:9459442; (Nematoda Life Stage, immunohistochemistry) PMID:9459442; 2 more
- tsp-6 (Tetraspanin): (Nematoda Life Stage, in situ reporter) PMID:35334227
- egl-5 (Homeobox protein egl-5): (L4 larva Ce, in situ reporter) PMID:32814896
- ceh-58 (Homeobox domain-containing protein): (L4 larva Ce, expression assay) PMID:32814896
- pnc-1 (nicotinamidase): (Nematoda Life Stage, in situ reporter) PMID:24753121
- srj-22 (Serpentine Receptor, class J): (Nematoda Life Stage, in situ reporter) PMID:29293491
- ceh-44 (Homeobox protein cut-like ceh-44): (L4 larva Ce, expression assay) PMID:32814896
- lin-29 (C2H2-type domain-containing protein;Zinc finger transcription factor lin-29): (adult Ce, expression assay) PMID:30599092; (L4 larva Ce, expression assay) PMID:30599092
- ins-4 (putative insulin-like peptide beta-type 1): (Nematoda Life Stage, in situ reporter) PMID:31676170
- str-116 (Serpentine receptor class r-10): (Nematoda Life Stage, in situ reporter) PMID:30792215
- odr-10 (Serpentine receptor class r-10): (Nematoda Life Stage, in situ reporter) PMID:17314406; (Nematoda Life Stage, in situ reporter) PMID:8601313; 4 more
- srab-13 (Serpentine Receptor, class AB (Class A-like)): (Nematoda Life Stage, in situ reporter) PMID:30792215; (Nematoda Life Stage, in situ reporter) PMID:29293491
- str-44 (Seven TM Receptor): (Nematoda Life Stage, in situ reporter) PMID:30792215
- osm-6 (Intraflagellar transport protein 52 C-terminal domain-containing protein): (Nematoda Life Stage, in situ reporter) PMID:9475731
- nlp-2 (Neuropeptide-Like Protein): (Nematoda Life Stage, in situ reporter) PMID:32555288
- daf-25 (Dauer abnormal formation protein 25): (Nematoda Life Stage, in situ reporter) PMID:21124868
- dve-1 (Homeobox protein dve-1): (L4 larva Ce, in situ reporter) PMID:32814896
- ceh-39 (Homeobox protein ceh-39): (L4 larva Ce, in situ reporter) PMID:32814896
- tba-9 (Tubulin alpha chain): (Nematoda Life Stage, in situ reporter) PMID:20421600
- gcy-2 (pseudo): (Nematoda Life Stage, in situ reporter) PMID:16547101; (Nematoda Life Stage, in situ reporter) PMID:33378642
- zag-1 (Zinc finger E-box-binding homeobox protein zag-1): (L4 larva Ce, in situ reporter) PMID:32814896
- oig-8 (Ig-like domain-containing protein): (Nematoda Life Stage, in situ reporter) PMID:28578929
- ceh-41 (Homeobox domain-containing protein): (L4 larva Ce, in situ reporter) PMID:32814896
- ceh-54 (Homeobox domain-containing protein): (L4 larva Ce, in situ reporter) PMID:32814896
- ceh-23 (Homeobox protein ceh-23): (L4 larva Ce, expression assay) PMID:32814896
- str-261 (Serpentine receptor class r-10): (Nematoda Life Stage, in situ reporter) PMID:29293491
- gpa-5 (Guanine nucleotide-binding protein alpha-5 subunit): (Nematoda Life Stage, in situ reporter) PMID:10192394; (Nematoda Life Stage, immunohistochemistry) PMID:15342507
- tax-6 (Serine/threonine-protein phosphatase 2B catalytic subunit): (Nematoda Life Stage, in situ reporter) PMID:11879652
- pkc-1 (Protein kinase C;Protein kinase C-like 1B): (Nematoda Life Stage, in situ reporter) PMID:15920475
- osm-9 (Ion transport domain-containing protein): (Nematoda Life Stage, in situ reporter) PMID:33378642; (Nematoda Life Stage, in situ reporter) PMID:9334401
- srx-47 (G-protein coupled receptors family 1 profile domain-containing protein): (Nematoda Life Stage, in situ reporter) PMID:24782565
- srv-34 (G-protein coupled receptors family 1 profile domain-containing protein): (Nematoda Life Stage, in situ reporter) PMID:29293491
- daf-2 (Insulin-like receptor subunit beta;Protein kinase domain-containing protein;receptor protein-tyrosine kinase): (Nematoda Life Stage, in situ reporter) PMID:24727120
- trpa-1 (Ion transport domain-containing protein;Transient receptor potential cation channel subfamily A member 1 homolog): (Nematoda Life Stage, in situ reporter) PMID:17450139
- C33A12.4 (TFIP11): (Nematoda Life Stage, in situ reporter) PMID:15693946
- ocr-2 (Ion transport domain-containing protein): (Nematoda Life Stage, in situ reporter) PMID:33378642; (Nematoda Life Stage, in situ reporter) PMID:15673683; 1 more
- kin-29 (Serine/threonine-protein kinase kin-29): (Nematoda Life Stage, in situ reporter) PMID:11832225
- ceh-37 (Homeobox domain-containing protein;Homeobox protein ceh-37): (L4 larva Ce, expression assay) PMID:32814896
- tra-1 (Sex-determining transformer protein 1): (L3 larva Ce, expression assay) PMID:32707065
- tbb-4 (Tubulin beta-4 chain): (Nematoda Life Stage, in situ reporter) PMID:20421600
- odr-4 (Odorant response abnormal protein 4): (Nematoda Life Stage, in situ reporter) PMID:24603482; (Nematoda Life Stage, in situ reporter) PMID:9590179
- gpa-18 (G Protein, Alpha subunit): (Nematoda Life Stage, in situ reporter) PMID:33378642
- srh-74 (Serpentine Receptor, class H): (Nematoda Life Stage, in situ reporter) PMID:28108553
- srt-12 (G protein-coupled receptor;Serpentine Receptor, class T): (Nematoda Life Stage, in situ reporter) PMID:30792215
- ceh-30 (Homeobox protein ceh-30): (L4 larva Ce, in situ reporter) PMID:32814896
- flp-19 (WANQVRF-amide): (Nematoda Life Stage, in situ reporter) PMID:15236235
- lin-41 (Protein lin-41): (Nematoda Life Stage, expression assay) PMID:35622497
- srx-76 (7TM GPCR serpentine receptor class x (Srx) domain-containing protein): (Nematoda Life Stage, in situ reporter) PMID:30792215
- ceh-21 (Homeobox protein ceh-21): (L4 larva Ce, in situ reporter) PMID:32814896
